Organism: Mus musculus
Source: Alliance of Genome Resources disease annotations
Evidence codes: IEA electronic annotation; TAS traceable author statement

Associated genes (1):
- Ap5z1 (adaptor-related protein complex 5, zeta 1 subunit): implicated, TAS (Ap5z1<tm1(KOMP)Wtsi>) PMID:30930081 | implicated via orthology, IEA based on AP5Z1 (Hsa)

Disease: hereditary spastic paraplegia 48
A hereditary spastic paraplegia that has material basis in mutation in the AP5Z1 gene on chromosome 7p22.1.
Identifier: DOID:0110800
Synonyms: autosomal recessive spastic paraplegia 48; autosomal recessive spastic paraplegia type 48; spastic paraplegia 48; SPG48
Parent terms: is a autosomal recessive disease; is a hereditary spastic paraplegia
